Disease: Aortic Valve, Calcification of
Species: Homo sapiens
Database: Comparative Toxicogenomics Database
Identifier: MESH:C562942

Marker or mechanism genes (4):
- AKT1 (AKT serine/threonine kinase 1): PMID 23308213
- NOTCH1 (notch receptor 1): PMID 16025100
- SLC20A1 (solute carrier family 20 member 1): PMID 23308213
- TP53 (tumor protein p53): PMID 29358327
